Relations of Homo sapiens H1-2 in curated interaction databases, through Pathway Commons

H1-2 interacts with AAR2 (BioGRID) [PMID 28515276]; AATF (BioGRID) [PMID 33961781]; ABCE1 (BioGRID) [PMID 25659154]; ABT1 (BioGRID) [PMID 33961781]; ACE2 (BioGRID) [PMID 36057605]; AEBP2 (BioGRID) [PMID 16431907]; AGR2 (BioGRID) [PMID 30575818]; AHCY (IntAct) [PMID 28877994]; AIFM1 (BioGRID) [PMID 35831314]; AKAP1 (IntAct/BioGRID) [PMID 24981860]; AKAP11 (IntAct/BioGRID) [PMID 30021884]; ALDH1B1 (BioGRID) [PMID 35831314]; ANK2 (IntAct/BioGRID) [PMID 30021884]; ANKRD40 (IntAct/BioGRID) [PMID 30021884]; ANOS1 (BioGRID) [PMID 33961781]; AOPEP (IntAct/BioGRID) [PMID 30021884]; APEH (BioGRID) [PMID 22863883]; APLP2 (IntAct/BioGRID) [PMID 30021884]; APP (BioGRID) [PMID 16854430]; ARAF (BioGRID) [PMID 29777862]; ARFGAP2 (IntAct/BioGRID) [PMID 30021884]; ARHGAP24 (BioGRID) [PMID 36168627]; ARPC1B (BioGRID) [PMID 36380368]; ARRB1 (IntAct/BioGRID) [PMID 17620599]; ARRB2 (IntAct/BioGRID) [PMID 17620599].
H1-2 interacts with ASB16 (BioGRID) [PMID 24337577]; ASB9 (BioGRID) [PMID 24337577]; ASCL5 (IntAct/BioGRID) [PMID 30021884]; ASPH (IntAct/BioGRID) [PMID 30021884]; ASXL1 (BioGRID) [PMID 18258596, 36180891]; ASXL2 (BioGRID) [PMID 36180891]; ASXL3 (BioGRID) [PMID 36180891]; ATF1 (BioGRID) [PMID 29884807]; ATM (BioGRID) [PMID 29844578]; ATP2B1 (IntAct/BioGRID) [PMID 30021884]; ATRX (BioGRID) [PMID 23329831]; AXIN1 (IntAct/BioGRID) [PMID 30021884]; B3GLCT (IntAct/BioGRID) [PMID 30021884]; BANF1 (BioGRID) [PMID 16203725]; BAP1 (BioGRID) [PMID 35446349]; BAZ1B (IntAct/BioGRID) [PMID 30021884, 33961781]; BHLHA15 (IntAct/BioGRID) [PMID 28514442, 33961781]; BICD2 (IntAct/BioGRID) [PMID 30021884]; BIRC3 (BioGRID) [PMID 30948266]; BLTP3A (IntAct/BioGRID) [PMID 30021884]; BMI1 (IntAct/BioGRID) [PMID 34316702]; BMP4 (BioGRID) [PMID 27684187]; BMS1 (BioGRID) [PMID 33961781]; BOD1L1 (IntAct/BioGRID) [PMID 30021884]; BRD2 (BioGRID) [PMID 31753913].
H1-2 interacts with BRD4 (BioGRID) [PMID 31239290, 32416067]; BRD7 (BioGRID) [PMID 30940648]; BRF1 (BioGRID) [PMID 30413534]; BRIX1 (BioGRID) [PMID 33961781]; BTF3 (BioGRID) [PMID 33644029]; C2CD6 (IntAct/BioGRID) [PMID 30021884]; CALY (IntAct/BioGRID) [PMID 30021884]; CAMK2A (IntAct/BioGRID) [PMID 31980649]; CAND1 (IntAct/BioGRID) [PMID 21145461]; CAPN6 (IntAct/BioGRID) [PMID 30021884]; CAPZB (BioGRID) [PMID 35271311]; CASP8 (IntAct) [PMID 34591642]; CASQ2 (IntAct/BioGRID) [PMID 30021884]; CAST (BioGRID) [PMID 35831314]; CBX1 (HPRD) [PMID 17158748]; CBX5 (HPRD) [PMID 17158748]; CBX6 (IntAct/BioGRID) [PMID 21282530, 24981860]; CCAT1 (BioGRID) [PMID 34431227]; CCDC146 (IntAct/BioGRID) [PMID 30021884]; CCDC91 (IntAct/BioGRID) [PMID 30021884]; CCNF (BioGRID) [PMID 36114006]; CD81 (BioGRID) [PMID 23463506]; CDC42BPA (IntAct/BioGRID) [PMID 30021884]; CDC73 (BioGRID) [PMID 24360965]; CDK7 (BioGRID) [PMID 36042349].
H1-2 interacts with CEBPZ (BioGRID) [PMID 33961781]; CENPA (BioGRID) [PMID 15009096]; CENPC (BioGRID) [PMID 33961781]; CENPI (BioGRID) [PMID 33961781]; CENPO (BioGRID) [PMID 33961781]; CENPU (BioGRID) [PMID 33961781]; CEP135 (IntAct) [PMID 35709258]; CEP192 (IntAct) [PMID 35709258]; CEP250 (BioGRID) [PMID 23443559]; CEP63 (IntAct) [PMID 35709258]; CFTR (IntAct) [PMID 36012204]; CHD3 (BioGRID) [PMID 28977666]; CHD4 (BioGRID) [PMID 28977666]; CHIT1 (IntAct/BioGRID) [PMID 30021884]; CHMP4C (BioGRID) [PMID 31586073]; CIT (BioGRID) [PMID 31586073]; CKAP4 (IntAct/BioGRID) [PMID 30021884]; CMTR1 (BioGRID) [PMID 30320910]; CNBP (BioGRID) [PMID 35831314]; CNTRL (IntAct/BioGRID) [PMID 30021884]; COL16A1 (IntAct/BioGRID) [PMID 30021884]; COL17A1 (BioGRID) [PMID 35831314]; COP1 (BioGRID) [PMID 37689310]; COPS5 (IntAct/BioGRID) [PMID 21145461]; CPOX (BioGRID) [PMID 35831314].
H1-2 interacts with CROCC2 (IntAct) [PMID 30021884]; CSNK2A2 (BioGRID) [PMID 21988832]; CTNNB1 (BioGRID) [PMID 18258596, 27684187]; CTR9 (BioGRID) [PMID 24360965]; CTTN (IntAct) [PMID 28877994]; CUL1 (IntAct/BioGRID) [PMID 21145461]; CUL2 (IntAct/BioGRID) [PMID 21145461]; CUL3 (IntAct/BioGRID) [PMID 21145461, 35563538]; CUL4A (BioGRID) [PMID 24360965]; CUL4B (IntAct/BioGRID) [PMID 21145461, 24981860, 28225217]; CUL5 (IntAct/BioGRID) [PMID 21145461]; CWH43 (IntAct/BioGRID) [PMID 30021884]; CYLD (BioGRID) [PMID 27591049]; DAXX (BioGRID) [PMID 25416818]; DCAF1 (BioGRID) [PMID 24360965]; DCAF4 (IntAct/BioGRID) [PMID 30021884]; DCAF4L2 (BioGRID) [PMID 27158335]; DCAF8 (BioGRID) [PMID 37689310]; DCPS (BioGRID) [PMID 29478914]; DDB1 (BioGRID) [PMID 24360965]; DDX17 (HPRD) [PMID 15848144]; DDX21 (IntAct/BioGRID/HPRD) [PMID 17158748, 30021884, 33961781]; DDX23 (HPRD) [PMID 15848144]; DDX24 (BioGRID) [PMID 33961781, 35864588]; DDX27 (BioGRID) [PMID 33961781].
H1-2 interacts with DDX31 (BioGRID) [PMID 33961781]; DDX5 (HPRD) [PMID 15848144]; DDX54 (BioGRID) [PMID 33961781]; DEK (HPRD) [PMID 17158748]; DERL1 (BioGRID) [PMID 28137758]; DGKZ (BioGRID) [PMID 33961781]; DHX36 (BioGRID) [PMID 33961781]; DHX57 (BioGRID) [PMID 33961781]; DHX9 (HPRD) [PMID 15848144]; DKC1 (BioGRID) [PMID 33961781]; DNTTIP2 (BioGRID) [PMID 33961781]; DOT1L (BioGRID) [PMID 20431927]; DYNLT1 (BioGRID) [PMID 28718761]; E2F1 (BIND) [PMID 12808131]; EBNA1BP2 (BioGRID) [PMID 33961781]; ECI2 (IntAct/BioGRID) [PMID 30021884]; EED (BioGRID) [PMID 16431907, 24457600, 37689310]; EEF1G (IntAct/BioGRID) [PMID 30021884]; EFCAB12 (IntAct/BioGRID) [PMID 30021884]; EFTUD2 (BioGRID/HPRD) [PMID 15848144, 28515276]; EHBP1 (IntAct/BioGRID) [PMID 30021884]; EIF2AK2 (IntAct/BioGRID) [PMID 21903422]; EIF4A3 (IntAct) [PMID 23084401]; ELAVL1 (HPRD) [PMID 15848144]; EPHA3 (IntAct/BioGRID) [PMID 30021884].
H1-2 interacts with EPHB4 (IntAct/BioGRID) [PMID 30021884]; ESR1 (BioGRID) [PMID 33731348]; ESR2 (IntAct/BioGRID) [PMID 21182203, 29509190]; EZH2 (BioGRID) [PMID 36517590]; F10 (IntAct/HPRD) [PMID 16169070]; FAF1 (BioGRID) [PMID 28443643]; FAM186B (IntAct/BioGRID) [PMID 30021884]; FANCD2 (BioGRID) [PMID 31180492]; FARP1 (BioGRID) [PMID 33961781]; FARS2 (BioGRID) [PMID 33961781]; FAT4 (IntAct/BioGRID) [PMID 30021884]; FBL (HPRD) [PMID 15848144]; FGF17 (IntAct/BioGRID) [PMID 30021884]; FIP1L1 (BioGRID) [PMID 26344197]; FMNL1 (IntAct/BioGRID) [PMID 30021884]; FOLR1 (BioGRID) [PMID 34185411]; FOXO4 (IntAct/BioGRID) [PMID 30021884]; FTSJ3 (IntAct/BioGRID) [PMID 30021884, 33961781]; FUS (BioGRID) [PMID 29884807]; FXR1 (IntAct/BioGRID) [PMID 30021884]; FYTTD1 (BioGRID) [PMID 33961781]; G6PD (IntAct/BioGRID) [PMID 30021884]; GABARAP (IntAct) [PMID 20562859]; GABARAPL1 (IntAct) [PMID 20562859]; GABARAPL2 (IntAct) [PMID 20562859].
H1-2 interacts with GALC (IntAct/BioGRID) [PMID 30021884]; GBP3 (IntAct/BioGRID) [PMID 30021884]; GBP6 (IntAct/BioGRID) [PMID 30021884]; GJA1 (BioGRID) [PMID 35391932]; GLE1 (BioGRID) [PMID 33961781]; GLYR1 (BioGRID) [PMID 33961781]; GRB10 (IntAct/BioGRID) [PMID 31980649]; GRB7 (BioGRID) [PMID 34718347]; GRWD1 (BioGRID) [PMID 29991511]; GTF2E2 (IntAct/BioGRID) [PMID 30021884]; GTF2F1 (IntAct/BioGRID) [PMID 30021884]; GTF2H2 (IntAct/BioGRID) [PMID 24981860]; H1-0 (IntAct/BioGRID) [PMID 30021884]; H1-1 (IntAct/BioGRID/HPRD) [PMID 17158748, 30021884]; H1-10 (BioGRID/HPRD) [PMID 15848144, 22939629]; H1-3 (IntAct/BioGRID) [PMID 30021884]; H1-4 (IntAct/BioGRID) [PMID 30021884]; H1-5 (IntAct/BioGRID) [PMID 30021884]; H1-7 (BioGRID) [PMID 33961781]; H1-8 (BioGRID) [PMID 33961781]; H2AB2 (BioGRID) [PMID 33961781]; H2AB3 (BioGRID) [PMID 33961781]; H2AC12 (IntAct/BioGRID) [PMID 30021884]; H2AC14 (IntAct/BioGRID) [PMID 30021884]; H2AC21 (IntAct/BioGRID) [PMID 30021884, 33961781].
H1-2 interacts with H2AC4 (IntAct/BioGRID) [PMID 27248496, 30021884]; H2AC7 (BioGRID) [PMID 22939629]; H2AC8 (IntAct/BioGRID) [PMID 27248496, 30021884]; H2AX (IntAct/BioGRID/HPRD) [PMID 17158748, 28514442, 33961781]; H2AZ1 (BioGRID) [PMID 35271311]; H2BC10 (HPRD) [PMID 17158748]; H2BC18 (BioGRID) [PMID 33961781]; H2BC20P (IntAct/BioGRID) [PMID 30021884]; H2BC21 (IntAct/BioGRID) [PMID 30021884, 35271311]; H2BC3 (BioGRID) [PMID 27248496]; H2BC4 (HPRD) [PMID 17158748]; H2BC6 (HPRD) [PMID 17158748]; H2BC7 (HPRD) [PMID 17158748]; H2BC8 (HPRD) [PMID 17158748]; H2BC9 (IntAct/BioGRID) [PMID 30021884]; H3-3A (HPRD) [PMID 17158748]; H3-3B (HPRD) [PMID 17158748]; H3-4 (IntAct/BioGRID) [PMID 30021884]; H3-7 (BioGRID) [PMID 30021884]; H3C1 (BioGRID) [PMID 23319141, 26527279]; H3C10 (BioGRID) [PMID 23319141, 26527279]; H3C11 (BioGRID) [PMID 23319141, 26527279]; H3C12 (BioGRID) [PMID 23319141, 26527279]; H3C13 (IntAct) [PMID 30021884]; H3C14 (IntAct) [PMID 30021884].
H1-2 interacts with H3C15 (IntAct) [PMID 30021884]; H3C2 (BioGRID) [PMID 23319141, 26527279]; H3C3 (BioGRID) [PMID 23319141, 26527279]; H3C4 (BioGRID) [PMID 23319141, 26527279]; H3C6 (BioGRID) [PMID 23319141, 26527279]; H3C7 (BioGRID) [PMID 23319141, 26527279]; H3C8 (BioGRID) [PMID 23319141, 26527279]; H4C1 (IntAct/BioGRID) [PMID 27248496, 30021884, 30804502]; H4C11 (IntAct/BioGRID) [PMID 27248496, 30021884, 30804502]; H4C12 (IntAct/BioGRID) [PMID 27248496, 30021884, 30804502]; H4C13 (IntAct/BioGRID) [PMID 27248496, 30021884, 30804502]; H4C14 (IntAct/BioGRID) [PMID 27248496, 30021884, 30804502]; H4C15 (IntAct/BioGRID) [PMID 27248496, 30021884, 30804502]; H4C16 (IntAct/BioGRID) [PMID 27248496, 30021884, 30804502]; H4C2 (IntAct/BioGRID) [PMID 27248496, 30021884, 30804502]; H4C3 (IntAct/BioGRID) [PMID 27248496, 30021884, 30804502]; H4C4 (IntAct/BioGRID) [PMID 27248496, 30021884, 30804502]; H4C5 (IntAct/BioGRID) [PMID 27248496, 30021884, 30804502]; H4C6 (IntAct/BioGRID) [PMID 27248496, 30021884, 30804502]; H4C8 (IntAct/BioGRID) [PMID 27248496, 30021884, 30804502]; H4C9 (IntAct/BioGRID) [PMID 27248496, 30021884, 30804502]; HDAC1 (HPRD) [PMID 17158748]; HDAC4 (BioGRID) [PMID 27684187]; HDAC5 (BioGRID) [PMID 21081666]; HDGF (IntAct/BioGRID) [PMID 21907836].
H1-2 interacts with HEATR3 (BioGRID) [PMID 33961781]; HELLS (BioGRID) [PMID 33288900]; HEXIM1 (BioGRID) [PMID 29845934]; HMGA1 (BioGRID) [PMID 35271311]; HMGA2 (BioGRID) [PMID 36835656]; HNRNPA1 (HPRD) [PMID 15848144]; HNRNPA2B1 (HPRD) [PMID 15848144]; HNRNPA3 (HPRD) [PMID 15848144]; HNRNPC (HPRD) [PMID 15848144]; HNRNPCL1 (BioGRID) [PMID 33961781]; HNRNPD (BioGRID) [PMID 26318153]; HNRNPK (HPRD) [PMID 15848144]; HNRNPL (BioGRID/HPRD) [PMID 15848144, 35831314]; HNRNPR (HPRD) [PMID 15848144]; HNRNPU (HPRD) [PMID 15848144]; HP1BP3 (IntAct/BioGRID) [PMID 30021884]; HSF1 (BioGRID) [PMID 36339263]; HSP90B1 (IntAct/BioGRID) [PMID 30021884]; HSPA5 (BioGRID) [PMID 35831314]; HSPA6 (HPRD) [PMID 17158748]; HSPA8 (BioGRID) [PMID 27684187, 32687490]; HTR3A (IntAct/BioGRID) [PMID 28514442, 33961781]; ICAM1 (BioGRID) [PMID 23463506]; IFI16 (IntAct/BioGRID) [PMID 25665578]; IFI44L (HPRD) [PMID 15848144].
H1-2 interacts with IGF2R (IntAct/BioGRID) [PMID 30021884]; IGSF3 (IntAct/BioGRID) [PMID 30021884]; IGSF8 (BioGRID) [PMID 23463506]; IKZF1 (BioGRID) [PMID 35583604]; IKZF3 (BioGRID) [PMID 35583604]; IL17B (BioGRID) [PMID 33961781]; IL7R (BioGRID) [PMID 23151878]; ILDR2 (IntAct/BioGRID) [PMID 30021884]; ILF3 (BioGRID) [PMID 33961781]; IMP3 (BioGRID) [PMID 33961781]; INTS15 (IntAct/BioGRID) [PMID 30021884]; IPMK (IntAct/BioGRID) [PMID 30021884]; IPO7 (BioGRID) [PMID 33961781]; IQCE (IntAct/BioGRID) [PMID 30021884]; IRAK4 (BioGRID) [PMID 15927069]; ISG20L2 (IntAct/BioGRID) [PMID 30021884]; ITFG1 (BioGRID) [PMID 25437307]; ITGA4 (BioGRID) [PMID 22623428]; JUN (IntAct) [PMID 25609649]; KAT6A (BioGRID) [PMID 36180891]; KBTBD4 (BioGRID) [PMID 33417871]; KDM2A (IntAct/BioGRID) [PMID 24981860]; KDM6B (IntAct/BioGRID) [PMID 30021884]; KIF14 (BioGRID) [PMID 31586073]; KIF20A (BioGRID) [PMID 31586073].
H1-2 interacts with KIF20B (IntAct/BioGRID) [PMID 30021884]; KPNA7 (BioGRID) [PMID 18258596]; KPNB1 (BioGRID) [PMID 18258596]; KRI1 (BioGRID) [PMID 33961781]; KRR1 (BioGRID) [PMID 33961781]; LAMA2 (IntAct/BioGRID) [PMID 30021884]; LARP7 (BioGRID) [PMID 26725010, 29845934, 33961781]; LENEP (BioGRID) [PMID 33961781]; LEO1 (BioGRID) [PMID 24360965]; LGALS9 (BioGRID) [PMID 31995728]; LIG1 (IntAct/BioGRID) [PMID 30021884]; LILRA3 (HPRD) [PMID 17158748]; LIN28A (IntAct/BioGRID) [PMID 33961781, 34816099]; LIN28B (BioGRID) [PMID 33961781]; LMNA (BioGRID) [PMID 25948554]; LMNB1 (BioGRID) [PMID 35271311]; LOXL2 (BioGRID) [PMID 31409639]; MACROH2A1 (BioGRID/HPRD) [PMID 17158748, 33961781]; MAGOH (IntAct) [PMID 23084401]; MAK16 (BioGRID) [PMID 33961781]; MAP1LC3B (IntAct) [PMID 20562859]; MAP3K21 (IntAct/BioGRID) [PMID 30021884]; MAP4K5 (IntAct/BioGRID) [PMID 30021884]; MAPK13 (IntAct) [PMID 19135240]; MAPT (IntAct) [PMID 35063084].
H1-2 interacts with MCM2 (BioGRID) [PMID 25963833]; MCM5 (BioGRID) [PMID 25963833]; MECOM (BioGRID) [PMID 30462309]; MEFV (IntAct/BioGRID) [PMID 30021884]; MEPCE (BioGRID) [PMID 29845934]; METTL14 (IntAct/BioGRID) [PMID 29507755]; MICALL2 (BioGRID) [PMID 36307841]; MKI67 (HPRD) [PMID 15848144]; MMRN1 (IntAct/BioGRID) [PMID 30021884]; MOV10 (BioGRID) [PMID 33961781]; MPHOSPH10 (BioGRID) [PMID 33961781]; MRE11 (BioGRID) [PMID 29844578]; MRPL40 (BioGRID) [PMID 33961781]; MRPL53 (BioGRID) [PMID 33961781]; MRTO4 (IntAct/BioGRID) [PMID 28514442, 33961781]; MT-CO2 (BioGRID) [PMID 30021884]; MYC (BioGRID) [PMID 29467282, 35013218, 36424410]; MYCN (BioGRID) [PMID 35013218]; MYO9B (IntAct/BioGRID) [PMID 30021884]; NAALADL1 (IntAct/BioGRID) [PMID 30021884]; NAPA (IntAct) [PMID 28877994]; NAPG (IntAct) [PMID 28877994]; NASP (HPRD) [PMID 10893414]; NAT10 (BioGRID) [PMID 33961781]; NAT2 (IntAct/BioGRID) [PMID 30021884].
H1-2 interacts with NBN (BioGRID) [PMID 29844578]; NCAPD3 (IntAct/BioGRID) [PMID 28514442, 33961781]; NCAPH (IntAct/BioGRID) [PMID 30021884]; NCL (BioGRID/HPRD) [PMID 15848144, 18258596, 33961781]; NDN (BioGRID) [PMID 32529326]; NECAP1 (BioGRID) [PMID 35271311]; NEDD8 (IntAct/BioGRID) [PMID 21145461]; NEIL1 (BioGRID) [PMID 33961781]; NELFCD (IntAct/BioGRID) [PMID 24981860]; NELFE (IntAct/BioGRID) [PMID 24981860]; NEPRO (BioGRID) [PMID 26472760]; NFKB1 (IntAct) [PMID 25609649]; NIP7 (BioGRID) [PMID 33961781]; NOC2L (BioGRID) [PMID 33961781]; NOC3L (BioGRID) [PMID 33961781]; NOL10 (BioGRID) [PMID 33961781]; NOLC1 (HPRD) [PMID 15848144]; NONO (HPRD) [PMID 15848144]; NOP2 (IntAct/BioGRID/HPRD) [PMID 15848144, 30021884]; NOP9 (BioGRID) [PMID 33961781]; NPM1 (IntAct/BioGRID/HPRD) [PMID 15848144, 20431927, 26496610]; NR2C2 (BioGRID) [PMID 30463901]; NR4A1 (BioGRID) [PMID 33087562]; NSD1 (IntAct/BioGRID) [PMID 24412544, 30021884]; NSD2 (BioGRID) [PMID 33961781].
H1-2 interacts with NSUN4 (BioGRID) [PMID 33961781]; NTRK1 (BioGRID) [PMID 25921289]; NTSR1 (BioGRID) [PMID 33961781]; NUCKS1 (BioGRID) [PMID 35271311]; NUDCD2 (BioGRID) [PMID 32665550]; NUP42 (BioGRID) [PMID 33961781]; NUP43 (BioGRID) [PMID 37689310]; NUP50 (IntAct/BioGRID) [PMID 30021884]; NUPR1 (BioGRID) [PMID 32780723]; NXF2 (IntAct/BioGRID) [PMID 28514442, 33961781]; NXF2B (IntAct/BioGRID) [PMID 28514442, 33961781]; OAS3 (IntAct/BioGRID) [PMID 21903422]; OFCC1 (IntAct/BioGRID) [PMID 30021884]; OPTN (BioGRID) [PMID 33545068]; PAF1 (BioGRID) [PMID 24360965]; PAFAH1B1 (BioGRID) [PMID 37689310]; PALD1 (IntAct/BioGRID) [PMID 30021884]; PARP1 (BioGRID/HPRD) [PMID 15848144, 17158748, 18258596, 28190768]; PARPBP (IntAct/BioGRID) [PMID 30021884]; PATZ1 (BioGRID) [PMID 33961781]; PCBP1 (BioGRID) [PMID 35102251]; PCP4L1 (IntAct/BioGRID) [PMID 30021884]; PCSK1 (IntAct/BioGRID) [PMID 30021884]; PDCD11 (BioGRID) [PMID 33961781]; PDIA4 (IntAct/BioGRID) [PMID 30021884].
H1-2 interacts with PDS5A (IntAct/BioGRID) [PMID 30021884]; PDZD8 (IntAct/BioGRID) [PMID 30021884]; PFN1 (BioGRID) [PMID 33596420]; PHAX (BioGRID) [PMID 35831314]; PHF14 (HPRD) [PMID 17158748]; PHF3 (IntAct/BioGRID) [PMID 30021884]; PHF6 (BioGRID) [PMID 22720776]; PHGDH (IntAct) [PMID 28877994]; PHRF1 (IntAct/BioGRID) [PMID 30021884]; PIAS1 (HPRD) [PMID 15848144]; PIH1D1 (BioGRID) [PMID 28515276]; PLA2G4F (IntAct/BioGRID) [PMID 30021884]; PLEKHA4 (BioGRID) [PMID 31091453]; PLEKHA7 (IntAct) [PMID 28877994]; PLK4 (IntAct/BioGRID) [PMID 24981860]; POC5 (IntAct) [PMID 35709258]; POLR2A (BioGRID) [PMID 24360965]; POP1 (BioGRID) [PMID 33961781]; PPAN (IntAct/BioGRID) [PMID 28514442, 33961781]; PPP1CC (BioGRID) [PMID 30344098]; PPP4R3A (IntAct/BioGRID) [PMID 30021884]; PRC1 (BioGRID) [PMID 31586073]; PRDM10 (BioGRID) [PMID 33961781]; PRDM13 (IntAct/BioGRID) [PMID 24981860]; PRDM15 (BioGRID) [PMID 33961781].
H1-2 interacts with PREPL (IntAct/BioGRID) [PMID 30021884]; PRKACB (BioGRID) [PMID 24981860, 34244791]; PRKAR1A (IntAct/BioGRID) [PMID 31980649]; PRKAR2A (BioGRID) [PMID 24981860]; PRKAR2B (BioGRID) [PMID 24981860]; PRKCA (BioGRID) [PMID 15927069]; PRKCB (IntAct/BioGRID) [PMID 31980649]; PRKDC (BioGRID/HPRD) [PMID 15848144, 18258596]; PRKN (BioGRID) [PMID 24244333, 35256949]; PRKRA (BioGRID) [PMID 33961781]; PRMT5 (HPRD) [PMID 17158748]; PRP4K (BioGRID) [PMID 33961781]; PRPF8 (HPRD) [PMID 15848144]; PSMD14 (BioGRID) [PMID 30745168]; PSTPIP1 (IntAct/BioGRID) [PMID 30021884]; PUF60 (BioGRID) [PMID 18258596]; PUM3 (BioGRID) [PMID 33961781]; PURA (BioGRID) [PMID 33961781]; PURB (BioGRID) [PMID 33961781]; PWP2 (BioGRID) [PMID 33961781]; PYGB (BioGRID) [PMID 35831314]; PYHIN1 (IntAct/BioGRID) [PMID 25665578]; RAB5A (IntAct/BioGRID) [PMID 31980649]; RAD50 (BioGRID) [PMID 29844578]; RAD51 (IntAct/BioGRID) [PMID 24981860].
H1-2 interacts with RALY (BioGRID) [PMID 33961781]; RAN (BioGRID/HPRD) [PMID 17158748, 35831314]; RARA (BioGRID) [PMID 20431927, 26496610]; RBM19 (BioGRID) [PMID 33961781]; RBM39 (BioGRID) [PMID 18258596, 28302793]; RBX1 (BioGRID) [PMID 24360965, 30349055]; RC3H1 (BioGRID) [PMID 26170170]; RCC1 (HPRD) [PMID 17158748]; RECQL4 (BioGRID) [PMID 29229926]; RELA (IntAct) [PMID 14743216]; REST (BioGRID) [PMID 27976729]; REV1 (IntAct/BioGRID) [PMID 30021884]; REV3L (IntAct/BioGRID) [PMID 30021884]; REXO4 (BioGRID) [PMID 33961781]; RGS11 (IntAct/BioGRID) [PMID 30021884]; RGS7 (IntAct/BioGRID) [PMID 30021884]; RHBDD1 (BioGRID) [PMID 31177093]; RHBDL2 (IntAct/BioGRID) [PMID 30021884]; RIOK1 (BioGRID) [PMID 21081503]; RNF113A (BioGRID) [PMID 35819319]; RNF146 (BioGRID) [PMID 21825151]; RNF168 (IntAct/DIP/BioGRID) [PMID 26503038, 29233925]; RNF2 (BioGRID) [PMID 24457600]; RNF20 (IntAct/BioGRID) [PMID 30021884]; RNF31 (BioGRID) [PMID 27545878].
H1-2 interacts with RNF4 (BioGRID) [PMID 29180619]; RNF8 (BioGRID) [PMID 35831895]; RPF1 (BioGRID) [PMID 33961781]; RPF2 (BioGRID) [PMID 33961781]; RPL11 (BioGRID) [PMID 35073964]; RPL24 (IntAct/BioGRID) [PMID 30021884]; RPL26 (BioGRID) [PMID 33961781]; RPL28 (IntAct/BioGRID) [PMID 28514442]; RPL3 (BioGRID) [PMID 33961781]; RPL30 (IntAct/BioGRID) [PMID 28514442, 33961781]; RPL31 (IntAct/BioGRID) [PMID 30021884, 34079125]; RPL35 (BioGRID) [PMID 24981860]; RPL37A (BioGRID) [PMID 33961781]; RPLP0 (BioGRID) [PMID 33961781]; RPN1 (IntAct) [PMID 28877994]; RPRD1B (IntAct) [PMID 28877994]; RPS10 (BioGRID) [PMID 33961781]; RPS15 (BioGRID) [PMID 33961781]; RPS17 (BioGRID) [PMID 33961781]; RPS19 (BioGRID) [PMID 33961781]; RPS2 (BioGRID) [PMID 33961781]; RPS24 (BioGRID) [PMID 33961781]; RPS3 (BioGRID) [PMID 33961781]; RPS3A (BioGRID) [PMID 33961781]; RPS5 (BioGRID) [PMID 33961781].
H1-2 interacts with RPSA (IntAct) [PMID 28877994]; RPUSD4 (IntAct/BioGRID) [PMID 30021884]; RRBP1 (IntAct) [PMID 28877994]; RRM1 (BioGRID) [PMID 35831314]; RRP12 (BioGRID) [PMID 33961781]; RRP8 (BioGRID) [PMID 33961781]; RRS1 (BioGRID) [PMID 33961781]; RSL1D1 (BioGRID) [PMID 33961781]; RSPRY1 (IntAct) [PMID 28877994]; RUFY1 (BioGRID) [PMID 36282215]; RUVBL2 (BioGRID) [PMID 35271311]; SAFB (IntAct) [PMID 28877994]; SANBR (IntAct/BioGRID) [PMID 30021884]; SAT2 (IntAct/BioGRID) [PMID 24981860]; SBDS (BioGRID) [PMID 19602484]; SCAF1 (BioGRID) [PMID 33961781]; SDC4 (IntAct) [PMID 28877994]; SEC13 (IntAct) [PMID 28877994]; SEC23A (IntAct) [PMID 28877994]; SEC23B (IntAct) [PMID 28877994]; SEC24C (IntAct) [PMID 28877994]; SEC24D (BioGRID) [PMID 22863883]; SEH1L (IntAct) [PMID 28877994]; SEMA7A (IntAct) [PMID 28877994]; SEPHS1 (IntAct) [PMID 28877994].
H1-2 interacts with SEPTIN1 (IntAct/BioGRID) [PMID 30021884]; SEPTIN2 (IntAct) [PMID 28877994]; SEPTIN7 (IntAct) [PMID 28877994]; SERPINH1 (IntAct) [PMID 28877994]; SET (IntAct) [PMID 28877994]; SETD1A (IntAct) [PMID 28877994]; SETD1B (IntAct/BioGRID) [PMID 30021884]; SETD4 (IntAct/BioGRID) [PMID 24981860]; SETD7 (IntAct/BioGRID) [PMID 24981860]; SF1 (IntAct) [PMID 28877994]; SF3B1 (HPRD) [PMID 15848144]; SF3B3 (HPRD) [PMID 15848144]; SFN (BioGRID) [PMID 17361185]; SFPQ (IntAct/HPRD) [PMID 15848144, 28877994]; SGF29 (IntAct) [PMID 28877994]; SGTA (IntAct) [PMID 28877994]; SH3GL1 (IntAct) [PMID 28877994]; SH3KBP1 (IntAct) [PMID 28877994]; SHKBP1 (IntAct) [PMID 28877994]; SHOC2 (IntAct/BioGRID) [PMID 30021884]; SIPA1L3 (IntAct) [PMID 28877994]; SKIC2 (BioGRID) [PMID 33961781]; SKIC8 (BioGRID) [PMID 24360965]; SLBP (IntAct) [PMID 28877994]; SLC12A6 (IntAct/BioGRID) [PMID 30021884].
H1-2 interacts with SLC15A2 (IntAct/BioGRID) [PMID 30021884]; SLC4A1AP (IntAct/BioGRID) [PMID 30021884]; SLCO6A1 (IntAct/BioGRID) [PMID 30021884]; SLITRK3 (IntAct/BioGRID) [PMID 30021884]; SMN1 (IntAct) [PMID 28877994]; SMN2 (IntAct) [PMID 28877994]; SMTN (IntAct) [PMID 28877994]; SMURF1 (BioGRID) [PMID 23184937]; SNAI1 (BioGRID) [PMID 29331416]; SNCA (BioGRID) [PMID 16854430]; SNRNP200 (HPRD) [PMID 15848144]; SNRNP40 (BioGRID) [PMID 37689310]; SNRNP70 (IntAct/BioGRID) [PMID 28877994, 29802200]; SNRPA1 (HPRD) [PMID 15848144]; SNW1 (IntAct) [PMID 28877994]; SNX9 (IntAct) [PMID 28877994]; SORBS1 (IntAct) [PMID 28877994]; SORBS2 (IntAct) [PMID 28877994]; SP140 (IntAct/BioGRID) [PMID 30021884]; SPATA24 (IntAct/BioGRID) [PMID 30021884]; SPINT1 (IntAct) [PMID 28877994]; SPRTN (BioGRID) [PMID 33567341]; SPTAN1 (IntAct) [PMID 28877994]; SPTBN1 (IntAct) [PMID 28877994]; SQSTM1 (IntAct) [PMID 28877994].
H1-2 interacts with SRC (IntAct) [PMID 28877994]; SREK1 (BioGRID) [PMID 33961781]; SRGAP3 (IntAct/BioGRID) [PMID 30021884]; SRP68 (BioGRID) [PMID 33961781]; SRPK3 (BioGRID) [PMID 33961781]; SRRM2 (IntAct) [PMID 28877994]; SRRT (IntAct) [PMID 28877994]; SRSF1 (HPRD) [PMID 15848144]; SRSF5 (BioGRID) [PMID 33961781]; SRSF6 (BioGRID) [PMID 33961781]; SSPN (IntAct/BioGRID) [PMID 30021884]; SSR1 (IntAct) [PMID 28877994]; STAU1 (BioGRID) [PMID 33961781]; STK4 (IntAct) [PMID 23386615]; STOML2 (IntAct) [PMID 28877994]; STON2 (IntAct) [PMID 28877994]; STRBP (IntAct/BioGRID) [PMID 30021884]; SUZ12 (BioGRID) [PMID 16431907, 24457600]; TAAR3P (IntAct) [PMID 30021884]; TAF1A (BioGRID) [PMID 33961781]; TAF1D (BioGRID) [PMID 33961781]; TBC1D4 (IntAct/BioGRID) [PMID 30021884]; TBCD (BioGRID) [PMID 22863883]; TCOF1 (HPRD) [PMID 15848144]; TECPR1 (IntAct/BioGRID) [PMID 30021884].
H1-2 interacts with TENT4B (BioGRID) [PMID 33961781]; TES (BioGRID) [PMID 28378594]; THOC5 (BioGRID) [PMID 35831314]; TLE2 (BioGRID) [PMID 37689310]; TLE3 (BioGRID) [PMID 37689310]; TNF (BioGRID) [PMID 27545878]; TOMM70 (IntAct) [PMID 36217030]; TONSL (IntAct/BioGRID) [PMID 21113133]; TOP1 (IntAct/BioGRID/HPRD) [PMID 15848144, 17158748]; TOP2A (HPRD) [PMID 15848144]; TOPBP1 (IntAct/BioGRID) [PMID 30021884]; TP53 (BioGRID) [PMID 32807901]; TP53BP2 (IntAct/BioGRID) [PMID 30021884]; TRIM25 (BioGRID) [PMID 29117863]; TRIM29 (BioGRID) [PMID 26381412]; TRIM31 (BioGRID) [PMID 34650049]; TRIM37 (BioGRID) [PMID 32908313]; TRIM67 (BioGRID) [PMID 36215168]; TRIM7 (BioGRID) [PMID 32853985]; TRIM71 (BioGRID) [PMID 33961781]; TSC22D1 (IntAct) [PMID 34681573]; TSKS (IntAct/BioGRID) [PMID 30021884]; TSPOAP1 (IntAct/BioGRID) [PMID 30021884]; TTC12 (IntAct/BioGRID) [PMID 30021884]; TTLL1 (IntAct/BioGRID) [PMID 30021884].
H1-2 interacts with TTN (IntAct/BioGRID) [PMID 30021884]; TUT7 (BioGRID) [PMID 33961781]; UBASH3B (BioGRID) [PMID 24189400]; UBE2O (BioGRID) [PMID 36273042]; UBQLN2 (BioGRID) [PMID 30442662]; URB1 (BioGRID) [PMID 33961781]; URB2 (BioGRID) [PMID 33961781]; USF3 (IntAct/BioGRID) [PMID 30021884]; USP14 (BioGRID) [PMID 30425250]; USP48 (BioGRID) [PMID 36607699]; UTP23 (BioGRID) [PMID 33961781]; UTP3 (IntAct/BioGRID) [PMID 30021884]; UTRN (IntAct/BioGRID) [PMID 30021884]; VHL (BioGRID) [PMID 22234250]; VIRMA (BioGRID) [PMID 29507755]; VRK1 (BioGRID) [PMID 28927264]; VSIG1 (IntAct/BioGRID) [PMID 30021884]; WASH4P (IntAct/BioGRID) [PMID 30021884]; WDR12 (BioGRID) [PMID 18258596]; WDR20 (IntAct/BioGRID) [PMID 30021884]; WDR5 (BioGRID) [PMID 18258596, 24360965, 33022573]; WDR76 (BioGRID) [PMID 31353912]; WDR77 (HPRD) [PMID 17158748]; WDTC1 (BioGRID) [PMID 37689310]; WRAP73 (IntAct/BioGRID) [PMID 24981860].
H1-2 interacts with WWP2 (BioGRID) [PMID 31048545]; XPA (IntAct/BioGRID) [PMID 30021884]; XRCC5 (HPRD) [PMID 17158748]; XRCC6 (HPRD) [PMID 17158748]; XRN1 (BioGRID) [PMID 33961781]; XRRA1 (IntAct/BioGRID) [PMID 30021884]; YAF2 (BioGRID) [PMID 27684187]; YBX1 (IntAct/BioGRID) [PMID 18258596, 23986595, 25497084, 33961781]; YBX2 (BioGRID) [PMID 33961781]; YTHDC2 (BioGRID) [PMID 33961781]; YWHAQ (BioGRID) [PMID 20618440]; YWHAZ (IntAct) [PMID 20618440]; ZBTB2 (BioGRID) [PMID 33301849]; ZBTB48 (IntAct/BioGRID) [PMID 28514442, 33961781]; ZC3H11A (IntAct/BioGRID) [PMID 30021884]; ZC3H18 (IntAct/BioGRID) [PMID 29298432]; ZC3H3 (IntAct/BioGRID) [PMID 26186194, 28514442, 33961781]; ZC3H6 (IntAct/BioGRID) [PMID 30021884]; ZC3HAV1 (IntAct/BioGRID) [PMID 28514442, 33961781]; ZCCHC3 (BioGRID) [PMID 33961781]; ZCRB1 (BioGRID) [PMID 33961781]; ZCWPW1 (IntAct/BioGRID) [PMID 30021884]; ZFC3H1 (IntAct/BioGRID) [PMID 30021884]; ZFP62 (BioGRID) [PMID 33961781]; ZNF184 (BioGRID) [PMID 33961781].
H1-2 interacts with ZNF22 (IntAct/BioGRID) [PMID 26186194, 28514442, 33961781]; ZNF22-AS1 (IntAct/BioGRID) [PMID 30021884]; ZNF296 (IntAct/BioGRID) [PMID 30021884]; ZNF37A (IntAct/BioGRID) [PMID 30021884]; ZNF691 (IntAct/BioGRID) [PMID 30021884]; ZNF70 (BioGRID) [PMID 33961781]; ZNF746 (BioGRID) [PMID 25315684]; ZRANB1 (BioGRID) [PMID 35944360]; ZSCAN25 (BioGRID) [PMID 33961781].